# PD224883

Organism: Homo sapiens
Source: Probes & Drugs

Targets (4):
- ITK (IL2 inducible T cell kinase): cellular pActivity 4.53
- EGFR (epidermal growth factor receptor): cellular pActivity 6.75
- BTK (Bruton tyrosine kinase): covalent; biochemical pActivity 7.95; cellular pActivity 7.95
- BMX (BMX non-receptor tyrosine kinase): cellular pActivity 7.08
